# Joubert syndrome 9

Organism: Homo sapiens
Source: Alliance of Genome Resources disease annotations
Evidence codes: IAGP association of genotype and phenotype

A Joubert syndrome that has material basis in homozygous or compound heterozygous mutation in the CC2D2A gene on chromosome 4p15.

Associated genes (1):
- CC2D2A (coiled-coil and C2 domain containing 2A): implicated, IAGP PMID:19068953; IAGP; IAGP PMID:22241855

Shown not to apply (1):
- CC2D2A : not implicated, IAGP PMID:22241855

Identifier: DOID:0111004
Synonyms: JBTS9
Parent terms: is a Joubert syndrome; is a digenic disease; is a intellectual disability; is a kidney disease; is a Eye Abnormalities
